# response to glucose

Organism: Homo sapiens
Source: Gene Ontology annotations
Aspect: biological process
Evidence codes: IBA biological aspect of ancestor; IDA direct assay; IEA electronic annotation; IEP expression pattern; IMP mutant phenotype; ISS sequence or structural similarity

Any process that results in a change in state or activity of a cell or an organism (in terms of movement, secretion, enzyme production, gene expression, etc.) as a result of a glucose stimulus.

Genes annotated directly (16):
- ADIPOQ (adiponectin, C1Q and collagen domain containing): involved in, ISS PMID:12368907
- APOA2 (apolipoprotein A2): involved in, IDA PMID:14988251
- EIF2B5 (eukaryotic translation initiation factor 2B subunit epsilon): involved in, ISS; IEA
- GCKR (glucokinase regulator): involved in, IDA PMID:14627435
- GPLD1 (glycosylphosphatidylinositol specific phospholipase D1): involved in, IDA PMID:15907827
- HNF4A (hepatocyte nuclear factor 4 alpha): involved in, ISS; IEA
- IRS2 (insulin receptor substrate 2): involved in, ISS; IEA
- MAFA (MAF bZIP transcription factor A): involved in, IDA PMID:12368292; IBA
- MIR221 (microRNA 221): involved in, IMP PMID:19351599
- NEUROD1 (neuronal differentiation 1): involved in, IMP PMID:10545951
- PFKL (phosphofructokinase, liver type): involved in, IDA PMID:22923583
- SELENOS (selenoprotein S): involved in, IEP PMID:12031974; IEP PMID:15063746
- SLC30A8 (solute carrier family 30 member 8): involved in, IMP PMID:16984975; IBA; IEA
- TCF7L2 (transcription factor 7 like 2): involved in, ISS PMID:19168596
- THBS1 (thrombospondin 1): involved in, IDA PMID:18096704
- ZBED3 (zinc finger BED-type containing 3): involved in, IDA PMID:24283382

Genes annotated directly: involved in, IEA (23):
PKLR, UCP2, EGR1, GJD3, UCN3, PPARD, CAMP, GIPR, ELAVL1, GPX1, RASAL2, TXNIP, NKX2-2, COL6A2, GUCA2B, CARTPT, PDX1, COL6A3, ANGPT2, CASP3, NR0B2, TGFB1, GIP

Genes annotated directly: involved in, ISS (9):
- EIF2B1 (eukaryotic translation initiation factor 2B subunit alpha)
- EIF2B2 (eukaryotic translation initiation factor 2B subunit beta)
- EIF2B3 (eukaryotic translation initiation factor 2B subunit gamma)
- EIF2B4 (eukaryotic translation initiation factor 2B subunit delta)
- GCK (glucokinase)
- GYS2 (glycogen synthase 2)
- LPL (lipoprotein lipase)
- SELENOT (selenoprotein T)
- VAMP2 (vesicle associated membrane protein 2)

Further genes annotated to more specific terms (76):
ZBTB20, LIN28A, HNF1A, PRKAA1, NPPA, TRA2B, MLXIPL, CMA1, ERN1, PTPRN2, MIR146A, GHRHR, CYP7A1, MIR337, MIR320A, TREM2, GLCCI1, GATA4, COL1A1, PCK2, RACK1, IGF1R, PCK1, RAB11B, GCLM,
FSHB, MIR16-1, GAS6, MIR320D2, FSHR, NCF1, MIR320B1, OGT, SRF, ADCY8, CYBA, PRKAA2, SMAD3, GCLC, OPRK1, KAT5, PRKACA, KCNB1, GPER1, NPTX1, SLC29A1, RAB11FIP5, SLC12A7, CASR, AGER,
MIR320C1, MIR320B2, MIR320E, CGA, MIR320D1, PTPRN, XBP1, SLC39A14, SOX4, MIRLET7G, USF2, SMAD4, MIR320C2, NKX6-1, SERPINF1, PAX2, ZNF236, RPTOR, MIR15A, UNC13B, FIS1, FOXO3, USF1, CLTRN, ENDOG,
RAB11FIP2

Identifier: GO:0009749
Synonyms: response to glucose stimulus
Parent terms: is a response to hexose
Child terms with annotated genes: cellular response to glucose stimulus (82)
